# Maf (MAF bZIP transcription factor) (part 3 of 3)

Organism: Mus musculus
Source: UniBind robust binding sites
Method: ChIP-seq peaks with a well-placed motif match, within 1000 bases of a transcription start site; from most of the collection's experiments

Genes with a site, most supported first, continued:
Gtpbp8, Ccdc80, Atg3, Slc35a5, Cd96, Nectin3, ENSMUSG00000087066, Cblb, ENSMUSG00000095977, Nfkbiz, ENSMUSG00000116919, Zbtb11, ENSMUSG00000102101, Pcnp, Trmt10c, Senp7, Abi3bp, Tfg, Filip1l, Gm20942, Riox2, Nsun3, Gm49631, Hspa13, Samsn1,
Gm45029, 4930478L05Rik, Mrpl39, Gabpa, Atp5pf, Hemk2, Usp16, Cct8, B130034C11Rik, Bach1, Gm49704, Paxbp1, 4931406G06Rik, Il10rb, Gm49626, Tmem50b, Mrps6, Slc5a3, Gm49711, Dyrk1a, Pcp4, Mx2, Zbtb21, B230307C23Rik, ENSMUSG00000097874,
Gm49797, Gm41517, Serac1, Gtf2h5, Dynlt1b, Gm6553, Rsph3a, Gm1604a, T2, Gm24794, Acat2, Fam120b, Tbp, ENSMUSG00000097379, Lnpep, Zfp54, Zfp51, Gm49691, Zfp229, Zfp947, Zfp40, Zfp213, Bicdl2, Hcfc1r1, Thoc6,
Paqr4, 9530082P21Rik, Abca3, Pgp, Zfp598, Ndufb10, Hagh, Fahd1, Mrps34, Nme3, Mapk8ip3, Jpt2, Telo2, Tsr3, Gnptg, Ube2i, Ciao3, Capn15, 1700022N22Rik, Rab11fip3, ENSMUSG00000118105, Decr2, Nme4, Pgap6, Axin1,
Arhgdig, Dusp1, Ergic1, Kifc5b, Phf1, Uqcc2, Hmga1, Gm49774, ENSMUSG00000116884, Smim29, Bltp3a, Anks1, Tcp11, Gm50238, ENSMUSG00000066170, ENSMUSG00000097714, Brpf3, Gm49864, Srsf3, Gm16196, Cdkn1a, ENSMUSG00000117050, Mtch1, Gm26885, Gm50244,
Slc37a1, ENSMUSG00000118295, Wdr4, Gm50103, Sik1, Hsf2bp, Brd4, Gm26549, Wiz, Pglyrp2, Adamts10, Hnrnpm, Rab11b, ENSMUSG00000090952, Ndufa7, Rps28, Daxx, BC051226, Zbtb22, B3galt4, Rps18, H2-K2, ENSMUSG00000092512, AA388235, Ring1,
Mir219a-1, Gm26940, Mir219c, Slc39a7, Rxrb, Gm20427, H2-DMa, Gm50335, Psmb8, Gpsm3, Ppt2, Gm20460, Dxo, Whr1, Ehmt2, Snord52, 1110038B12Rik, Gm25744, Lsm2, ENSMUSG00000073415, Vars1, Ddah2, D17H6S53E, Gm20522, Mir6973a,
Atp6v1g2, Nfkbil1, Ddx39b, Gm22589, H2-Q4, ENSMUSG00000079505, Vars2, ENSMUSG00000092219, Nrm, Ppp1r18, Dhx16, 2310061I04Rik, Gm16279, ENSMUSG00000092368, H2-T22, Gm6034, ENSMUSG00000073405, BC023719, Rpp21, Trim39, Gabbr1, Cd2ap, Spats1, Nfkbie, Slc35b2,
Vegfa, Gtpbp2, Lrrc73, Tjap1, Zfp318, Ptk7, Mrpl2, Klc4, Pex6, Ubr2, Mrps10, Trem3, Treml2, ENSMUSG00000117009, Tbc1d5, Gm36931, Gm37248, Kat2b, Zfp119a, Stap2, Sema6b, Plin3, Safb2, Safb, Ndufa11,
Vmac, Gm11110, Efna5, Gm17133, Zbtb14, ENSMUSG00000117069, ENSMUSG00000073374, Tgif1, Gm9320, Spdya, ENSMUSG00000117637, Slc30a6, Crim1, Fez2, Strn, Gm17315, Cdkl4, ENSMUSG00000117393, Thada, Srbd1, Msh6, Foxn2, Ppp1r21, Gm1976, Gm20939,
Map3k8, 4833419F23Rik, Gm50096, Mtpap, Gm50024, Svil, Zeb1, ENSMUSG00000103138, ENSMUSG00000117548, Kif5b, ENSMUSG00000117519, Epc1, Mir1893, Gm28529, Rab18, Ccny, Rock1, Snrpd1, Rbbp8, Gm50069, Gprasp3, Riok3, Npc1, Lama3, Ss18,
Kctd1, Rnf125, ENSMUSG00000086287, Zscan30, Zfp35, Mocos, Pik3c3, Camk4, ENSMUSG00000097710, Epb41l4aos, Gm23639, Apc, Gm10548, Srp19, Pkd2l2, Cdc23, Gfra3, Reep2, ENSMUSG00000118145, Sil1, Gm50149, ENSMUSG00000088059, Mir1949, Prob1, Smim33,
C330008A17Rik, Pura, Ankhd1, Slc35a4, Apbb3, Hars1, Hars2, Taf7, Pcdhgb7, ENSMUSG00000103081, Gm5820, Mcc, Tmed7, Eif1a, Dmxl1, Srfbp1, Csnk1g3, Zfp608, Gm4221, Gm24514, C330018D20Rik, Dctn4, Tcof1, Slc26a2, Csnk1a1,
Napg, Wdr7, St8sia3os, Fech, Nars1, Nedd4l, Malt1, Gnal, Mppe1, Spire1, Psmg2, Cep76, Ptpn2, Ldlrad4, Gm45879, 4930503L19Rik, Stard6, Elac1, Lipg, Dym, Ier3ip1, ENSMUSG00000117732, Naa12, Txnl4a, Gm50209,
Galr1, Mbp, 4930445N18Rik, Gm30889, ENSMUSG00000089744, Kmt5b, Chka, ENSMUSG00000082848, ENSMUSG00000024869, Gm16312, Nudt8, 4833408A19Rik, Aip, Rps6kb2, Tbc1d10c, Ppp1ca, Gm50251, Gm50230, Clcf1, ENSMUSG00000117873, Pold4, Rhod, A930001C03Rik, Lrfn4, Top6bl,
Zdhhc24, Dpp3, Slc29a2, Yif1a, Eif1ad, Banf1, Sart1, ENSMUSG00000117959, Fosl1, Fibp, Mus81, Cfl1, Kat5, Rela, Map3k11, Pcnx3, Gm50315, Ehbp1l1, Gm16538, Fam89b, ENSMUSG00000043488, Neat1, ENSMUSG00000098974, ENSMUSG00000098986, Dpf2,
Gm42067, Tm7sf2, Arl2, Gm50198, Sf1, ENSMUSG00000079467, Nrxn2, Gm14965, Rps6ka4, Esrra, Ppp1r14b, Fermt3, Stip1, Rcor2, Mark2, Plaat3, Slc22a8, Wdr74, Polr2g, Gng3, Ahnak, Asrgl1, ENSMUSG00000024658, Incenp, Gm50324,
Sdhaf2, Cpsf7, Vps37c, Prpf19, Gm8369, Ms4a6b, Stx3, Mir6994, Zfp91, Lpxn, Gm44505, Tle4, Gm50348, Cep78, C130060C02Rik, D030056L22Rik, Trpm6, 1110059E24Rik, Abhd17b, Cemip2, 2410080I02Rik, Mir1192, Pabir1, Zng1, Smarca2,
Vldlr, D930032P07Rik, Pdcd1lg2, Uhrf2, Sgms1os1, Ankrd22, Fas, Gm50147, Pcgf5, Gm47735, Hectd2, Tnks2, Kif11, Cep55, ENSMUSG00000069554, Fra10ac1, Lgi1, Noc3l, Tbc1d12, Pdlim1, Aldh18a1, Tll2, Frat1, Pgam1, Avpi1,
Hps1, Got1, Dnmbp, Erlin1, Scd2, Ndufb8, Kazald1, Btrc, ENSMUSG00000114673, Poll, Dpcd, Npm3, Gm15491, Gm50196, Hps6, Ldb1, Gbf1, Nfkb2, 4833438C02Rik, Trim8, Arl3, Sfxn2, Cnnm2, Nt5c2, Ina,
Taf5, Calhm1, Gm19557, Mir8090, ENSMUSG00000092966, Itprip, Xpnpep1, Mxi1, 4833407H14Rik, Zdhhc6, Vti1a, Dclre1a, Nhlrc2, Trub1, Gfra1, ENSMUSG00000043623, Fam204a, Eif3a, Csf2ra, Suv39h2, Cdnf, Msantd7, Hspa14, Optn, Sec61a2,
ENSMUSG00000085818, Echdc3, Usp6nl, ENSMUSG00000118578, Atp5f1c, Kin, Gm13293, Gm13291, Gm37975, St8sia6, Stam, Stamos, Mir511, Commd3, Abi1, Acbd5, Psd4, Ehmt1, Zmynd19, Pnpla7, Mrpl41, Tor4a, Anapc2, Ssna1, Grin1,
Sapcd2, Abca2, C8g, Fbxw5, Bmyc, Camsap1, Nacc2, Pmpca, Entr1, Sec16a, 0610009E02Rik, Agpat2, Snhg7os, Med22, Rpl7a, Gm23969, Surf2, Surf1, Rexo4, Ralgds, Tsc1, Cercam, Sptan1, Zer1, Dolpp1,
ENSMUSG00000075416, Tor1b, Fibcd1, ENSMUSG00000090157, Prrc2b, Pomt1, ENSMUSG00000086216, Uck1, Golga2, Swi5, Gm37169, Eeig1, Dpm2, Cdk9, Sh2d3c, Tor2a, Snora65, Slc2a8, Hspa5, Rabepk, Fbxw2, Cntrl, Pdcl, Rabgap1, Strbp,
Gm27197, Arpc5l, Arhgap15, ENSMUSG00000098566, Nmi, Arl5a, A430018G15Rik, Nr4a2, ENSMUSG00000084938, 4930555B11Rik, ENSMUSG00000053472, Pkp4, Wdsub1, Marchf7, Rbms1, Psmd14, Scn3a, Scn2a, Gm13618, Scn1a, ENSMUSG00000085386, ENSMUSG00000088365, Phospho2, Cfap210, Mettl5,
ENSMUSG00000085735, Myo3b, Gorasp2, Gm26558, Dcaf17, Itga6, Map3k20, Cdca7, Chrna1os, Hoxd3, Gm14426, Mtx2, Hnrnpa3, Gm24574, Fkbp7, Itga4, Gm22606, Dnajc10, Dusp19, Zc3h15, Itgav, Tfpi, Selenoh, Ypel4, Slc43a1,
Slc43a3, Fnbp4, Ptpmt1, ENSMUSG00000091037, Madd, Ddb2, Ckap5, Harbi1, Atg13, Ambra1, Mir6999, ENSMUSG00000087018, Phf21a, Alkbh3os1, 2810002D19Rik, Gm10801, Apip, Pdhx, Caprin1, ENSMUSG00000083495, A930018P22Rik, Prrg4, Eif3m, Wt1, Elp4,
Immp1l, Arl14ep, Slc12a6, ENSMUSG00000096764, Emc4, Katnbl1, Fmn1, ENSMUSG00000085448, Dph6, Gm13972, Meis2, Fam98b, Plcb2, Disp2, Chst14, Rmdn3, Dnajc17, Zfyve19, Spint1, Vps18, Ino80, Nusap1, Oip5, Itpka, Gm25857,
Haus2, Lrrc57, Cdan1, Ubr1, Tmem62, ENSMUSG00000105465, Tubgcp4, Zscan29, Map1a, Serf2, ENSMUSG00000081967, Golm2, Gm14019, Ctdspl2, Mageb3, Spg11, B2m, Sord, ENSMUSG00000081219, Slc30a4, Shc4, Eid1, Galk2, Slc27a2, Trpm7,
Ncaph, Snrnp200, 1810024B03Rik, Ciao1, Tmem127, Astl, Bub1, Zc3h8, Idh3b, Mrps26, 4930473A02Rik, Ddrgk1, Slc4a11, Atrn, ENSMUSG00000085566, Adissp, ENSMUSG00000087405, Spef1, Cdc25b, Pank2, ENSMUSG00000082044, Rnf24, Lamr1-ps1, Prnp, Prn,
Rassf2, Tmem230, Cds2, AU019990, Tmx4, Tasp1, Flrt3, Snord17, Kat14, Pet117, Polr3f, Dzank1, Insm1, Ralgapa2, Xrn2, Napb, Apmap, Acss1, Pygb, Nanp, Scrt2, Gm14164, Bcl2l1, Tm9sf4, Raly,
Itch, Trp53inp2, Ggt7, Trpc4ap, Edem2, Eif6, Gm16098, Cep250, Spag4, Cpne1, Gm28036, Rbm12, Rbm39, Phf20, Tgif2, 5730471H19Rik, Src, Tti1, Rprd1b, Snhg17, Dhx35, Mybl2, Oser1, ENSMUSG00000099632, Fitm2,
ENSMUSG00000053353, Tomm34, Stk4, Dnttip1, Wfdc3, Acot8, Zswim3, Ctsa, Neurl2, Pltp, Zfp335, Zfp335os, Ncoa5, ENSMUSG00000085274, ENSMUSG00000093063, Gm17096, Ddx27, Znfx1, Zfas1, Gm25878, ENSMUSG00000098430, Gm23201, ENSMUSG00000077698, Slc9a8, Ptpn1,
Pard6b, ENSMUSG00000087648, Mocs3, Dpm1, ENSMUSG00000093752, Nfatc2, ENSMUSG00000086348, Gm14250, Pfdn4, Gm16796, Cass4, Rtf2, LOC118568483, Bmp7, Rae1, Ankrd60, Rab22a, Ppp4r1l-ps, Vapb, Prelid3b, Gm14403, Gm14325, Psma7, Ss18l1, Mtg2,
Osbpl2, Slc17a9, Arfgap1, Helz2, Zbtb46, Zfp512b, Rgs19, Pcmtd2, Tpd52, ENSMUSG00000088004, Pag1, Fabp5, Rbis, Ca13, Ythdf3, Tbl1xr1, ENSMUSG00000065361, ENSMUSG00000102505, Gpr160, Phc3, Mir7008, Zfp639, Mfn1, Ttc14, Dnajc19,
1700017M07Rik, Acad9, Bltp1, ENSMUSG00000054779, Afg2a, Nudt6, Gm42751, Intu, Gm25487, Jade1, ENSMUSG00000103843, D3Ertd751e, Sclt1, Slc7a11, ENSMUSG00000102715, Noct, 4930577N17Rik, ENSMUSG00000104166, Foxo1, Gm10293, Cog6, Lhfpl6, Gm42901, Rnf13, Selenot,
Siah2, 4930593A02Rik, Rpl13-ps6, ENSMUSG00000036381, Gpr87, P2ry13, Aadacl2fm3, Gm37488, Lekr1, ENSMUSG00000103620, Ccnl1, Gm37305, Gfm1, 1110032F04Rik, Gm17641, Ift80, Smc4, Gm24150, Rapgef2, 6430573P05Rik, Gm26771, Fhdc1, ENSMUSG00000074513, Fbxw7, Gatb,
ENSMUSG00000085527, ENSMUSG00000106508, ENSMUSG00000094392, Dclk2, Etv3, Etv3l, Prcc, Mef2d, 1700113A16Rik, Slc25a44, Ssr2, Arhgef2, ENSMUSG00000093390, Clk2, Gba1, Efna1, Gm15417, Lenep, Shc1, Adar, Atp8b2, Nup210l, Rps27, Creb3l4, Slc39a1,
Ints3, Chtop, S100a10, Lingo4, Tdrkh, ENSMUSG00000097515, Gm42463, Pogz, Rfx5, ENSMUSG00000087660, Tnfaip8l2, Cers2, ENSMUSG00000093424, Setdb1, Tars2, Prpf3, Gm26594, Plekho1, Gm20633, Polr3gl, Ankrd35, Rnf115, Polr3c, Acp6, Chd1l,
Gm43075, Prkab2, Gm5544, Man1a2, Ptgfrn, ENSMUSG00000083546, Atp1a1, Vangl1, Gm43241, Gm43242, Sike1, Nras, Bcas2, Hipk1, Gm15471, Ptpn22, Magi3, Lrig2, ENSMUSG00000105659, Slc16a1, Inka2, Rap1a, Cimap3, ENSMUSG00000106093, Gm38244,
Cd53, Or11i1, ENSMUSG00000050179, Rbm15, Gstm1, Gnai3, Amigo1, ENSMUSG00000105961, Psma5, ENSMUSG00000085102, ENSMUSG00000088185, Wdr47, Clcc1, Gpsm2, Gm43097, Slc25a24, Gm19391, Prmt6, ENSMUSG00000105509, Extl2, Slc30a7, Cdc14a, Slc72a1, Gm42664, Rwdd3,
Gm42928, Gm42929, Bcar3, Usp53, Mettl14, Gm43005, Larp7, Zgrf1, Gar1, Casp6, Sec24b, Ostc, Rpl34, Gm42997, Lef1, Ints12, Gstcd, Ppa2, Gm43254, Slc9b2, Cisd2, Ube2d3, 4930539J05Rik, H2az1, ENSMUSG00000105676,
Trmt10a, Mttp, Metap1, Gm43724, Gbp2, Sh3glb1, Odf2l, Bcl10, 2410004B18Rik, Syde2, Mcoln2, Ssx2ip, ENSMUSG00000105797, ENSMUSG00000105698, ENSMUSG00000064731, Gm43400, Cryz, Tyw3, Zranb2, ENSMUSG00000105834, Plag1, Chchd7, Sdcbp, Nsmaf, Chd7,
Cfap418, ENSMUSG00000106355, Plekhf2, Trp53inp1, Dpy19l4, Virma, Pdp1, Tmem67, Cibar1, Decr1, Pnisr, Fbxl4, Manea, Map3k7, Casp8ap2, Lyrm2, Rragd, Spaca1, Zfp292, Aco1, Rigi, Topors, Aptx, Bag1, Chmp5,
Aqp3, ENSMUSG00000096974, Tesk1, Ccdc107, Rmrp, Tpm2, Tln1, Creb3, Glipr2, Rnf38, Grhpr, Shb, Ccdc180, Ncbp1, Tstd2, Nans, Tbc1d2, Gm12434, Nr4a3, Stx17, Erp44, Invs, Smc2, Smc2os, Elp1,
Abitram, Pakap, Lpar1, Susd1, Inip, ENSMUSG00000073843, Akna, Tmem268, Trim32, Tlr4, Megf9, Dmac1, Snapc3, Gm27046, Rraga, Scarna8, Rps6, Hacd4, Mir31, Plaa, Ift74, Jun, Gm28096, Gm12708, Fggy,
Hook1, 9530080O11Rik, Itgb3bp, Pgm1, E130102H24Rik, Gm12798, Dhcr24, Cimap2, Tmem59, Lrp8, Lrp8os3, Czib, Cc2d1b, Gm12743, Osbpl9, Faf1, Dmrta2, Spata6, Cmpk1, Stil, Mknk1, Ipp, Eif2b3, Plk3, ENSMUSG00000096280,
Dmap1, Slc6a9, P3h1, AU022252, Ppih, Ppcs, Zmynd12, Hivep3, Rims3, Zfp69, Cap1, Mfsd2a, Mycl, Hpcal4, Bmp8a, ENSMUSG00000087307, Rragc, Gm12905, Gnl2, Meaf6, Gm12932, Oscp1, Thrap3, Trappc3, 5730409E04Rik,
Zmym1, Zmym6, Phc2, Zfp362, Azin2, Rnf19b, 1700086P04Rik, Sync, Rbbp4, Zbtb8os, Bsdc1, Hdac1, Ptp4a2, Pum1, Mecr, ENSMUSG00000084869, Taf12, Med18, Sesn2, Atp5if1, Dnajc8, Eya3, Rpa2, Wasf2, Gpr3,
Map3k6, Sytl1, Tmem222, Zdhhc18, Arid1a, Gm12985, Gm22523, Rps6ka1, Sh3bgrl3, Cep85, Cnksr1, Zfp593, Pdik1l, Pafah2, Paqr7, Aunip, Tmem50a, Runx3, ENSMUSG00000086884, Clic4, Mir700, Srsf10, Lypla2, ENSMUSG00000059291, Id3,
E2f2, Zfp46, Hnrnpr, Ephb2, Usp48, Mul1, Tmco4, Ubr4, Aldh4a1, Sdhb, Fbxo42, Spen, Ddi2, Efhd2, Gm29367, Prdm2, Dhrs3, Tnfrsf1b, Zfp984, Gm20707, Agtrap, Fbxo6, Disp3, Ubiad1, Srm,
Dffa, Kif1b, Tmem201, H6pd, Gm13067, Camta1, Dnajc11, Thap3, Nol9, Tas1r1, Rpl22, Gm13645, Plch2, Ski, Cfap74, Nadk, Slc35e2, Vwa1, Mxra8, Mxra8os, 9430015G10Rik, Cdk6, Fam133b, Gm43017, Akap9,
Cdk14, Gtpbp10, Sri, Gm15730, Slc25a40, Crot, ENSMUSG00000099209, Gm37153, Speer1f, Gm6465, Sema3c, Gm29254, Rpl31-ps5, Fam185a, Ccdc146, Gm43058, Hycc1, Abcb8, Cdk5, Fastk, Abcf2, Chpf2, Prkag2, 2900005J15Rik, Kmt2c,
Paxip1, Rbm33, Dnajb6, ENSMUSG00000053121, Il6, Tyms, Hadha, Hadhb, Selenoi, Slc35f6, Mir5625, Cenpa, ENSMUSG00000107201, Khk, Abhd1, Atraid, Eif2b4, Snx17, Ppm1g, Nrbp1, Gm9970, Slc4a1ap, Supt7l, Gm43660, Gm43809,
ENSMUSG00000107220, Ppp1cb, ENSMUSG00000081618, Maea, Nelfa, Nicol1, Fam193a, Gm43457, Gm22847, Nop14, Grk4, Htt, Lrpap1, Tada2b, D5Ertd579e, Slc2a9, Bod1l, Gm7854, Fbxl5, Gm43182, Gm42555, Gm43183, Tapt1, Gm42984, Med28,
Ncapg, 1600023N17Rik, ENSMUSG00000105459, 8030423F21Rik, Pi4k2b, Smim20, Tbc1d19, Gm42484, Dthd1, Rell1, Gm15823, C030018K13Rik, Tlr6, Tmem156, Lias, Rpl9, ENSMUSG00000107362, Gm42728, Pds5a, Rhoh, ENSMUSG00000106768, Gm43790, Bend4, ENSMUSG00000097840, ENSMUSG00000106832,
Atp8a1, Gm5108, Guf1, ENSMUSG00000107291, Atp10d, Nfxl1, Gm43499, Tec, Slain2, ENSMUSG00000052154, Gm42733, Usp46, Scfd2, Fip1l1, Chic2, Srd5a3, Clock, Aasdh, ENSMUSG00000106783, Rest, Mir5098, Polr2b, Noa1, Rufy3, Mob1b,
Dck, Slc4a4, Cxcl3, Thap6, Cdkl2, Uso1, Septin11, Gm43173, Cnot6l, ENSMUSG00000045238, Enoph1, Hnrnpdl, Tmem150c, Cops4, ENSMUSG00000087786, Mrps18c, Helq, Gm43511, Abraxas1, Gm43514, Arhgap24, Mir5619, Thoc2l, Lrrc8c, Lrrc8d,
Zfp326, Gfi1, Gm9850, Ccdc18, Tmed5, Gm15446, Gm35315, Zfp605, Pole, Pxmp2, A630023P12Rik, Ep400, Gm15559, Ulk1, Ttc28, Tfip11, 2900026A02Rik, Gm17122, Ssh1, Myo1h, Mmab, Mvk, Gltp, Tchp, Git2,
Gm57857, Oasl1, Gm13822, Sppl3, Pop5, Triap1, Gatc, ENSMUSG00000094377, ENSMUSG00000096243, ENSMUSG00000086849, Cit, Prkab1, Suds3, ENSMUSG00000086047, Gm43637, Rfc5, ENSMUSG00000086075, Fbxw8, ENSMUSG00000093041, Plbd2, Ptpn11, Rpl6, Gm26205, Trafd1, Gm42020,
Gm43420, Acad10, Brap, Ppp1cc, Pptc7, P2rx4, Rhof, Gm38102, 4932422M17Rik, Mlxip, Ccdc62, Mphosph9, Mtrfr, Kmt5a, Rilpl1, Gm43034, Tmed2, Tctn2, Ccdc92, Ncor2, Slc15a4, Gm43474, Ran, Mmp17, Zfp11,
Mrps17, Chchd2, Tpst1, Kctd7, Rabgef1, Tyw1, Rcc1l, B230377A18Rik, ENSMUSG00000072573, Cldn4, Abhd11, Gm43372, Vps37d, Bcl7b, Hip1, Por, Tmem120a, Ssc4d, Dtx2, Polr2j, Cux1, Ufsp1, Mir8116, ENSMUSG00000029720, Fbxo24,
Lrch4, Agfg2, Spacdr, Pilrb1, Pilrb2, Gm43495, Mir25, Mir106b, Mir93, Ap4m1, Mcm7, Lamtor4, Trappc14, 6330418K02Rik, Gpc2, Stag3, Gm43720, Zfp68, Gm42815, ENSMUSG00000106127, Cox19, Gpr146, Mafk, Gm16122, Mrm2,
Nudt1, Lfng, Gm43703, Brat1, Fbxl18, Actb, Spdye4b, Rbak, Zfp316, BC030343, Ints15, Gm42501, Daglb, Fam220a, Smim10l3, Aimp2, ENSMUSG00000079109, Lmtk2, Bri3, Baiap2l1, Dmrt1i, Arpc1a, Arpc1b, Ptcd1, Cpsf4,
Mtif3, Ubl3, Gm15411, Uspl1, Mm2pr, Hsph1, ENSMUSG00000106674, 4930500F04Rik, Brca2, N4bp2l1, N4bp2l2, ENSMUSG00000097321, Rfc3, Vps50, Pon3, Slc25a13, Asns, Gm43961, Glcci1, A430035B10Rik, Tmem106b, Tmem168, Fam3c, Pot1a, Zfp800,
Atp6v1f, Gm43029, ENSMUSG00000095989, Akr1b1, ENSMUSG00000081991, Gm13857, Bpgm, Cyren, Wdr91, Zc3hav1, Luc7l2, Tbxas1, Mkrn1, Gm10244, Trbv4, Trbv13-1, Trbv18, ENSMUSG00000076477, Trbj1-3, Trbj1-4, Trbj1-5, Trbj1-6, Trbj1-7, Trbd2, Trbc2,
Tpk1, Cul1, ENSMUSG00000052241, Ezh2, Rny3, Zfp398, Zfp282, Zfp783, Zfp777, Krabd3, Gm16630, Zfp467, AI854703, Malsu1, Spmip4, ENSMUSG00000107488, Gm6559, Hoxa1, Hotairm1, ENSMUSG00000098537, Hoxa4, Creb5, Chn2, Znrf2, Nod1,
Mindy4, Vmn1r4, Ppm1k, Gm25726, Gprin3, Mad2l1, Serbp1, Krcc1, Mir8112, Cd8b1, Smyd1, Kdm3a, Mrpl35, Immt, Gm44771, Polr1a, St3gal5, 0610030E20Rik, Gm45051, Rnf181, Vamp5, Vamp8, Retsat, Elmod3, ENSMUSG00000107610,
Gcfc2, Pole4, Tlx2, Lbx2, Mogs, Wbp1, Gm44287, 1700003E16Rik, Wdr54, Mthfd2, Gm43890, Dguok, Spr, Smyd5, Nat8f4, Gm7542, Pcyox1, C87436, Anxa4, Gm44415, Cnbp, ENSMUSG00000107798, Hmces, Gm26636, Ruvbl1,
Kbtbd12, Mgll, ENSMUSG00000097730, Gm44203, Plxna1, Txnrd3, Zxdc, Nr2c2, Rbsn, Lrig1, Tmf1, Arl6ip5, Gm18422, Gm44436, Trnt1, Sumf1, Gm17055, Edem1, Rad18, Mtmr14, Brpf1, Gm43935, Cidec, Creld1, Raf1,
ENSMUSG00000107994, Zfand4, Gm44103, Marchf8, Gm44957, Ccdc77, Kdm5a, Hdhd5, Bcl2l13, Bid, Pex26, Tuba8, M6pr, Necap1, Pex5, Atn1, Gm45234, Eno2, Tpi1, Cdca3, Usp5, Gpr162, Zfp384, Ing4, Gm44597,
Lpar5, Chd4, Mir7045, Mrpl51, Ncapd2, ENSMUSG00000030337, Mir8113, Cd27, 4930417O13Rik, Parp11, Foxm1, Rhno1, Klrb1b, Gm44511, 2310001H17Rik, Gm47861, Gabarapl1, ENSMUSG00000097675, Klre1, Klrk1, Klra2, Gpr19, 2810454H06Rik, Apold1, Hebp1,
Fam234b, H4c16, Gm43969, Dera, Plekha5, Recql, Golt1b, C2cd5, Irag2, Gm15706, ENSMUSG00000108161, Fgfr1op2, Ints13, Mrps35, Caprin2, Gm25539, Etfbkmt, Bicd1, Lair1, Hspbp1, Ube2s, Ssc5d, Zfp865, U2af2, Gm45133,
Rasl2-9, Zfp787, Gm36371, Gm20715, Clcn4, Mir5620, Zfp110, Zscan22, Rnf225, Trim28, Chmp2a, Nop53, ENSMUSG00000093249, Inafm1, Ccdc9, Arhgap35, Prkd2, Dact3, 9330104G04Rik, Calm3, Sympk, Foxa3, Six5, Vasp, ENSMUSG00000097266,
Fosb, ENSMUSG00000108854, Ppp1r37, Clptm1, Bcl3, Cadm4, Dedd2, ENSMUSG00000108523, Erf, Cic, Megf8, Lipe, 4732471J01Rik, Dmac2, Coq8b, Sertad3, Zfp59, Zfp607a, Dyrk1b, Supt5, Rps16, ENSMUSG00000077711, Paf1, Med29, Gmfg,
Fbxo17, Gm44702, Map4k1, Ryr1, Yif1b, 2200002D01Rik, Dpf1, Zfp74, ENSMUSG00000063623, Zfp382, Gm26810, Nfkbid, Lsr, Fam187b, Mir7050, Gm12758, ENSMUSG00000086526, Garre1, Cebpa, Gm45091, Nudt19, ENSMUSG00000097509, Pdcd5, Ccne1, AI987944,
Gm17102, 2610021A01Rik, Zfp788, Etfb, Etfbl, Zfp819, Klk9, Syt3, Akt1s1, Mir707, Med25, Fuz, ENSMUSG00000109198, ENSMUSG00000109111, Gm15545, Prmt1, Scaf1, Prr12, Mir150, ENSMUSG00000110279, Pih1d1, Aldh16a1, Slc6a21, Trpm4, Snrnp70,
Gys1, Ruvbl2, Bax, Sphk2, Rpl18, Kdelr1, Emp3, Nomo1, Kcnc1, Sergef, ENSMUSG00000087298, Gm5331, Ldha, Tmem86a, Gm45474, Mir7056, Prmt3, Gm45001, Fancf, Svip, Tubgcp5, Nipa2, ENSMUSG00000087178, Gm6226, Gm44718,
Mtmr10, Gm45212, Fan1, Tars3, Tm2d3, Selenos, Gm45081, Asb7, Lins1, Mef2a, ENSMUSG00000109329, Lrrc28, Igf1r, Mctp2, Chd2, Slco3a1, Gm44835, AU020206, Klhl25, ENSMUSG00000052629, ENSMUSG00000059146, Isg20, Gm37608, Idh2, Sema4b,
Unc45a, Blm, Iqgap1, Rps17, Ap3b2, Whamm, Ramac, 3110040N11Rik, Gm45845, Gm45016, Gm44704, Eed, E230029C05Rik, ENSMUSG00000062235, Picalm, 2310010J17Rik, Gm45223, Gm45222, Crebzf, Ccdc90b, Ankrd42, Gm37008, Ddias, Prcp, Gm15416,
Kctd14, Clns1a, Rsf1os2, Aqp11, Capn5, ENSMUSG00000097749, Acer3, Lrrc32, Emsy, Wnt11, Rnf169, Pold3, Lipt2, Ppme1, C2cd3, Gm44571, Relt, Lamtor1, Tomt, Lrrc51, Xntrpc, Rnf121, Xndc1, Trim21, Or51a10,
Trim12c, Smpd1, Rrp8, Ilk, Or2ag17, Rpl27a, Akip1, Ipo7, Eif4g2, Psma1, Pde3b, 4933406I18Rik, Pik3c2a, ENSMUSG00000108461, Xylt1, Smg1, 4930583K01Rik, Gm44652, Itpripl2, Knop1, Iqck, Lyrm1, Dcun1d3, Ldaf1, ENSMUSG00000053081,
Usp31, Tnrc6a, Arhgap17, Il4ra, Spns1, Rabep2, Gm25579, Tlcd3b, Ino80e, Hirip3, Cd2bp2, Mylpf, Tbc1d10b, Zfp629, Bcl7c, Mir762, Ctf1, Fbxl19, Orai3, Stx4a, Zfp668, Zfp646, Pycard, Gm45205, ENSMUSG00000108437,
Rusf1, Wdr11, Tacc2, Uros, Bccip, Dhx32, Fank1, Mir1962, 5830432E09Rik, Mgmt, Lrrc27, Stk32c, Gm45328, Gm16201, Zfp511, Tubgcp2, Sirt3, Psmd13, Sigirr, Rassf7, Taldo1, Pidd1, Tspan4, Polr2l, Tollip,
Ctsd, Mrpl23, Phlda2, Tnfrsf22, Ppfia1, Ccnd1, Arhgef18, Mcoln1, Map2k7, Gm49320, Gm7461, Gm6410, Shcbp1, Abhd13, Lig4, Irs2, 9530052E02Rik, ENSMUSG00000084783, Rab20, Naxd, Cars2, Mcf2l, Cul4a, Pcid2, Slc9d1,
Dcun1d2, ENSMUSG00000107742, Cln8, Arhgef10, Gm16350, Gm37844, Agpat5, 6820431F20Rik, Vps36, Slc25a15, 1810012K16Rik, Ap3m2, ENSMUSG00000054822, Kat6a, Gins4, Golga7, Gm45412, Tacc1, Ddhd2, Gm17484, Ash2l, Rnf170, Hook3, Gm45692, ENSMUSG00000110345,
Plpbp, ENSMUSG00000091154, Mak16, Rbpms, Dctn6, Leprotl1, ENSMUSG00000110178, Dusp4, Lrp13, Prag1, Gm38414, Lonrf1, Tusc3, Zdhhc2, Pcm1, Ufsp2, Cfap96, Ing2, ENSMUSG00000074357, Cdkn2aip, E030037K01Rik, Vegfc, Sap30, Nek1, Sh3rf1,
Cbr4, Klhl2, Nat3, Gm15654, Gm10033, Zfp866, Gm20422, Gmip, Pbx4, Tssk6, Sugp1, Mau2, Tmem161a, Rex1bd, Fkbp8, Kxd1, Pgpep1, Lsm4, ENSMUSG00000080058, Rab3a, Pik3r2, ENSMUSG00000100691, Ccdc124, Use1, Nr2f6,
Babam1, Mvb12a, Pgls, Unc13a, Jak3, Zfp709, Zfp882, ENSMUSG00000083718, Tpm4, Hsh2d, Tmem38a, Smim7, Large1, Slc10a7, Lsm6, Zfp827, Gab1, ENSMUSG00000109587, Usp38, Inpp4b, Noazfp, Elmod2, Scoc, Gipc1, Ddx39a,
Adgre5, Misp3, Trmt1, Nacc1, ENSMUSG00000003812, Hook2, Vps35, Orc6, Neto2, Mir8109, Siah1a, ENSMUSG00000074178, Snx20, Cyld, Aktip, Rpgrip1l, Fto, Nup93, Ciapin1, Coq9, Katnb1, Cfap20, Cnot1, 4930513N10Rik, Cmtm3,
Pdp2, Tmem208, Fbxl9, Zdhhc1, Pard6a, Acd, Cenpt, Pskh1, Psmb10, Slc12a4, Nfatc3, Slc7a6os, Prmt7, Sntb2, Nqo1, Zfhx3, Ist1, Zfp821, Phlpp2, Gm17344, Cmtr2, Cog4, Sf3b3, ENSMUSG00000084808, Glg1,
Znrf1, Tmem231, Adat1, Kars1, Terf2ip, Wwox, ENSMUSG00000110592, Gm15655, Maf, Cdyl2, 1700030J22Rik, Pkd1l2, Mlycd, Necab2, Hsdl1, Taf1c, Cotl1, 6430548M08Rik, 1700016A09Rik, Clmb, Cox4i1, Emc8, Gm27021, Gm18709, Mthfsd,
Map1lc3b, ENSMUSG00000110631, Gm20681, Zc3h18, Chmp1a, Spata33, Def8, Dbndd1, Rab4a, Abcb10, Gm15775, Trim67, Disc1, Map10, Ntpcr, Coa6, Irf2bp2, Gm45746, Gm32856, Dync2h1, Ccdc82, Gm17571, Mtmr2, Gm47535, ENSMUSG00000111085,
1700012B09Rik, Zfp560, ENSMUSG00000110910, Zfp26, Fbxl12, Ubl5, Dnmt1, S1pr2, Mrpl4, Icam1, Icam5, Raver1, ENSMUSG00000086016, ENSMUSG00000111497, Cdkn2d, Slc44a2, Gm39302, Ilf3, ENSMUSG00000110915, Qtrt1, Gm16853, Dnm2, Tmed1, Ldlr, ENSMUSG00000097155,
Swsap1, Prkcsh, Odad3, Zfp653, Gm16845, Gm49318, Anln, Gm25861, St14, Gm38346, Ets1, Gm27240, ENSMUSG00000099025, 4930581F22Rik, Dcps, Pus3, Hyls1, Pate2, Chek1, Stt3a, Gm26787, Ccdc15, Robo3, Msantd2, Hspa8,
Gm48710, Sc5d, Grik4, Nectin1, A030010E16Rik, Gm30373, C2cd2l, Hmbs, ENSMUSG00000060380, Gm47204, Gm47230, Ddx6, Ift46, Atp5mg, ENSMUSG00000111082, Ube4a, Mpzl3, Gm48840, Scn4b, Mir7086, Pafah1b2, Zpr1, Usp28, Pts, Gm47077,
Layn, ENSMUSG00000099213, Zc3h12c, Cul5, Gm16124, Psma4, AY074887, Gm7395, Ube2q2, Fbxo22, Etfa, Gm47175, ENSMUSG00000074284, Sin3a, Neil1, Cox5a, Fam219b, ENSMUSG00000097445, Scamp2, Csk, Edc3, Sema7a, Cyp11a1, Stra6, Arih1,
Hexa, 4933433G08Rik, Tle3, ENSMUSG00000074256, Kif23, ENSMUSG00000088743, Glce, Mir5133, Pias1, ENSMUSG00000094201, Smad6, Lctl, Snapc5, Gm48855, Map2k1, Tipin, Ints14, Dpp8, Pdcd7, Rbpms2, Zfp609, Snx1, Aph1b, BC050972, Lactb,
Mindy2, Gm10642, Polr2m, Mns1, Gm36948, Rfx7, 4930509E16Rik, Ccpg1, Pierce2, Gnb5, ENSMUSG00000111348, Mapk6, 4933433G15Rik, ENSMUSG00000103794, Lrrc1, ENSMUSG00000099094, Gm47789, Gclc, Cgas, Eef1a1, Phip, ENSMUSG00000111839, Lca5, Syncrip, ENSMUSG00000094179,
Snhg5, Bcl2a1d, Gm37560, Morf4l1, Slc9a9, Xrn1, C78334, Gk5, Atp1b3, Rnf7, Nmnat3, Copb2, ENSMUSG00000051074, Faim, Cep70, Gm38327, Ky, Nphp3, Gm33054, Mirlet7g, Rad54l2, Gm37612, Manf, ENSMUSG00000090207, Gm17041,
Ifrd2, Gm16343, Sema3b, Rbm6, Inka1, Rnf123, Apeh, Dag1, Rhoa, Tcta, Gpx1, Gm37401, Usp19, Impdh2, ENSMUSG00000092915, Mir191, P4htm, Nckipsd, Slc26a6, Nme6, ENSMUSG00000070282, Cdc25a, Dhx30, Smarcc1, Als2cl,
Tmie, Gm43127, Ubp1, Bcl2a1c, 4930520O04Rik, Cnot10, Dync1li1, Cmtm7, Golga4, Ctdspl, Gm2415, Dlec1, Exog, 4930516B21Rik, Slc25a38, Rpsa, Entpd3, Rpl14, Trak1, Nktr, Zfp445, Lars2, Ccr1, 2010315B03Rik, Ppp2r3d,
Syp, Rbm3, Rbm3os, Tbc1d25, Ebp, Mid1ip1, Usp9x, Gm14636, Uba1, Cdk16, Usp11, Syn1, Gm5124, Slc25a5, Septin6, Cul4b, Sash3, Enox2, Slc9a6, Cd99l2, F8a, Hcfc1, Irak1, Mir718, Mir5132,
Atp6ap1, Gdi1, Gm8522, F8, Fundc2, Vbp1, ENSMUSG00000088278, Prkx, Spin4, Ar, Foxo4, Gm614, Cxcr3, ENSMUSG00000084284, Gm14848, Uprt, Pgk1, ENSMUSG00000080939, Chm, ENSMUSG00000084875, Armcx6, Zmat1, Rtl9, Vcf2, Apex2,
Fam120c, A230072E10Rik, Phf8, Ribc1, Smc1a, Iqsec2, Acot9, Mbtps2, Bmx, Rab9, Tmsb4x
